Organism: Homo sapiens
Source: Harmonizome dataset GeneRIF Biological Term Annotations
Set type: biological term
Association: gene-biological term associations from literature-supported statements describing functions of genes
Measurement: association by literature curation

Genes (8):
ABCA1, ANGPTL3, CETP, JAK2, PON1, SLC9A1, STAT1, STAT3

Set: probucol
